quinidine
Homo sapiens, DSigDB

Evidence: approved drug, PubChem bioassay activity

Targets (14):
- BCHE (butyrylcholinesterase): IC50 1.23 uM
- TDP1 (tyrosyl-DNA phosphodiesterase 1): Potency 13.3359 uM
- ESR1 (estrogen receptor 1): Potency 0.2371 uM; Potency 2.3914 uM; Ratio Potency (uM) 3.78648 uM
- KCNH2 (potassium voltage-gated channel subfamily H member 2): IC50 0.32359 uM; Potency 7.9433 uM
- SCN5A (sodium voltage-gated channel alpha subunit 5): IC50 6.9 uM
- CYP1A2 (cytochrome P450 family 1 subfamily A member 2)
- SLC47A1 (solute carrier family 47 member 1): IC50 11.2 uM
- NR1I2 (nuclear receptor subfamily 1 group I member 2): Potency 31.6228 uM
- KCNA5 (potassium voltage-gated channel subfamily A member 5): IC50 7.3 uM
- CYP2C9 (cytochrome P450 family 2 subfamily C member 9)
- CYP2C19 (cytochrome P450 family 2 subfamily C member 19)
- CYP3A4 (cytochrome P450 family 3 subfamily A member 4)
- CYP2D6 (cytochrome P450 family 2 subfamily D member 6 (gene/pseudogene)): IC50 0.002 uM; IC50 0.0033 uM; Ki 0.0098 uM; IC50 0.01 uM
- AHR (aryl hydrocarbon receptor): AhR Potency (uM) 36.5155 uM
